Gene set: GOBP_POSITIVE_REGULATION_OF_STEROID_METABOLIC_PROCESS
Species: Mus musculus
Database: MSigDB 2026.2.Mm, GO biological process
Description: positive regulation of steroid metabolic process
Exact source: GO:0045940

Members (56):
Abcg1, Abcg4, Adora2b, Agt, Agtr1a, Agtr1b, Akt1, Apoa1, Apoe, Bmp6, Ces1a, Ces1e, Ces1f, Ces1g, Cga, Chlsn, Cyp17a1, Cyp7a1, Dab2, Fdps, Fgf1, Fshb, Gh, Gnai1, Gpr146,
Ifng, Igf1, Igf1r, Igf2, Il1a, Insig1, Insig2, Kpnb1, Mapk1, Mbtps1, Mbtps2, Mc2r, Npy1r, Nr1d1, Nr5a2, Paqr3, Pck1, Pomc, Por, Ppargc1a, Prkaca, Qki, Scap, Scp2, Sec14l2,
Srebf1, Srebf2, Star, Stard4, Tnf, Wnt4
